Organism: Sus scrofa
Source: Gene Ontology annotations
Aspect: biological process
Evidence codes: IBA biological aspect of ancestor; IEA electronic annotation

Genes annotated directly: involved in, IEA (12):
CHMP1A CHMP2A CHMP2B CHMP3 CHMP4A CHMP4B CHMP4C CHMP5 CHMP6 CHMP7 NDFIP1 NDFIP2

Genes annotated directly: involved in, IBA (6):
ATP6V0D1, CCZ1, VIPAS39, CLEC16A, VPS51, ATP6V0D2

Further genes annotated to more specific terms (99):
AKTIP, ANKFY1, AP1G1, AP1M1, AP1M2, AP2M1, AP3D1, AP3M1, AP3S1, AP3S2, AP4M1, ARL8A, ARL8B, ATP13A2, BECN1, BECN2, BIN1, CCDC91, CLN3, CLU, DCTN1, DENND3, DTX3L, EPG5, FHIP1B,
GAK, GCC2, GGA3, GNPTAB, GPRASP1, HOOK2, HSPA1A, HSPA8, IGF2R, LAMP1, LAMP2, LAPTM5, LYSET, M6PR, MFSD1, MGRN1, MON1A, MON1B, MON2, MTM1, MVB12A, NEDD4, NPC1, OSBPL1A, PCSK9,
PIK3R4, PINK1, PLEKHF2, PLEKHM1, PSAP, PTPN23, RAB32, RAB7B, RBSN, RILP, RUFY4, SCARB2, SCYL2, SLC17A9, SLC30A2, SLC45A1, SNAPIN, SNF8, SNX16, SQSTM1, STAM, STBD1, TMEM106B, TPCN2, TRAK1,
UBXN6, VAMP7, VCP, VPS16, VPS18, VPS25, VPS28, VPS35, VPS36, VPS37A, VPS37B, VPS37C, VPS37D, VPS41, VPS4A, VPS4B, VPS52, VPS53, VPS54, VPS8, VTA1, VTI1A, VTI1B, ZFYVE16

GO term: vacuolar transport
The directed movement of substances into, out of or within a vacuole.
Identifier: GO:0007034
Parent terms: is a intracellular transport
Child terms with annotated genes: protein targeting to vacuole (29); Golgi to vacuole transport (20); lysosomal transport (79); late endosome to vacuole transport (17)
